Organism: Mus musculus
Source: miEAA, GO Annotations indirect mature

microRNAs (14):
- mmu-miR-124-3p
- mmu-miR-137-3p
- mmu-miR-153-3p
- mmu-miR-17-5p
- mmu-miR-1894-5p
- mmu-miR-20a-5p
- mmu-miR-326-3p
- mmu-miR-330-5p
- mmu-miR-3473c
- mmu-miR-34b-3p
- mmu-miR-363-3p
- mmu-miR-3971
- mmu-miR-760-5p
- mmu-miR-92a-3p

microRNA set: atrioventricular bundle cell differentiation (GO:0003167)
